Organism: Homo sapiens
Source: Alliance of Genome Resources disease annotations
Evidence codes: IAGP association of genotype and phenotype; IEA electronic annotation

Associated genes (15):
- SLC2A1 (solute carrier family 2 member 1): implicated, IAGP PMID:26537434
- CACNA1H (calcium voltage-gated channel subunit alpha1 H): implicated, IAGP PMID:12891677; IAGP
- GLUD2 (glutamate dehydrogenase 2): marker via orthology, IEA based on Glud1 (Rno)
- CACNG3 (calcium voltage-gated channel auxiliary subunit gamma 3): implicated, IAGP PMID:11904235
- GABRA1 (gamma-aminobutyric acid type A receptor subunit alpha1): implicated, IAGP
- CACNA1A (calcium voltage-gated channel subunit alpha1 A): implicated via orthology, IEA based on Cacna1a (Rno)
- GABRB3 (gamma-aminobutyric acid type A receptor subunit beta3): implicated, IAGP; IAGP PMID:16835263
- LGI4 (leucine rich repeat LGI family member 4): implicated, IAGP PMID:14505228
- MMP9 (matrix metallopeptidase 9): marker via orthology, IEA based on Mmp9 (Rno)
- CACNG2 (calcium voltage-gated channel auxiliary subunit gamma 2): marker via orthology, IEA based on Cacng2 (Rno)
- HTR7 (5-hydroxytryptamine receptor 7): implicated via orthology, IEA based on Htr7 (Rno)
- GABRG2 (gamma-aminobutyric acid type A receptor subunit gamma2): implicated, IAGP PMID:12117362
- GLUD1 (glutamate dehydrogenase 1): marker via orthology, IEA based on Glud1 (Rno)
- HCN1 (hyperpolarization activated cyclic nucleotide gated potassium channel 1): implicated via orthology, IEA based on Hcn1 (Rno)
- GRIK1 (glutamate ionotropic receptor kainate type subunit 1): implicated, IAGP PMID:9259378

Disease: childhood absence epilepsy
A childhood electroclinical syndrome that is characterized by brief and frequent absence seizures in children with age of onset between four and ten years.
Identifier: DOID:1825
Synonyms: akinetic petit mal; atonic absence seizure; atypical absence epilepsy; childhood absence epilepsies; minor epilepsies; Minor Epilepsy
Parent terms: is a childhood electroclinical syndrome
